# benzene toxicity

Organism: Homo sapiens
Source: Harmonizome dataset GAD Gene-Disease Associations
Set type: disease
Association: gene-disease associations curated from genetic association studies
Measurement: genetic association by data aggregation from genome-wide association and other genetic association studies

disease cluster belonging to disease group metabolic (Genetic Association Database)

Genes (18):
- APEX1 (apurinic/apyrimidinic endodeoxyribonuclease 1)
- CSF3 (colony stimulating factor 3)
- CYP2E1 (cytochrome P450 family 2 subfamily E member 1)
- EPHX1 (epoxide hydrolase 1)
- GSTM1 (glutathione S-transferase mu 1)
- GSTT1 (glutathione S-transferase theta 1)
- IL10 (interleukin 10)
- IL12A (interleukin 12A)
- IL1A (interleukin 1 alpha)
- IL4 (interleukin 4)
- MPO (myeloperoxidase)
- NQO1 (NAD(P)H quinone dehydrogenase 1)
- PARP1 (poly(ADP-ribose) polymerase 1)
- TNF (tumor necrosis factor)
- VCAM1 (vascular cell adhesion molecule 1)
- XRCC1 (X-ray repair cross complementing 1)
- XRCC2 (X-ray repair cross complementing 2)
- XRCC3 (X-ray repair cross complementing 3)
